Organism: Homo sapiens
Source: miEAA, miRTarBase mature

microRNAs (16):
hsa-miR-1292-5p, hsa-miR-203a-5p, hsa-miR-3672, hsa-miR-4287, hsa-miR-4471, hsa-miR-4685-3p, hsa-miR-4780, hsa-miR-4786-5p, hsa-miR-500a-5p, hsa-miR-501-5p, hsa-miR-623, hsa-miR-6780b-3p, hsa-miR-6864-3p, hsa-miR-6887-3p, hsa-miR-769-5p, hsa-miR-8059

microRNA set: SLC7A6OS
